oxaloacetate decarboxylase activity
Xenopus tropicalis, Gene Ontology annotations

Catalysis of the reaction: H+ + oxaloacetate = CO2 + pyruvate.

Identifier: GO:0008948
Synonyms: oxalacetic acid decarboxylase activity; oxaloacetate carboxy-lyase (pyruvate-forming)
Parent terms: is a carboxy-lyase activity
Aspect: molecular function
Evidence codes: IEA electronic annotation

Genes annotated directly (1):
- fahd1 (fumarylacetoacetate hydrolase domain containing 1): enables, IEA
